Cell type: Plasmacytoid dendritic cell(pDC), Brain
Species: Mus musculus
Database: CellMarker 2.0
Cell Ontology: CL:0000784
Papers: Single-cell profiling identifies myeloid cell subsets with distinct fates during neuroinflammation. Science (New York, N.Y.) 2019 (PMID 30679343) | A single-cell atlas of mouse brain macrophages reveals unique transcriptional identities shaped by ontogeny and tissue environment. Nature neuroscience 2019 (PMID 31061494) | Benchmarking atlas-level data integration in single-cell genomics. Nature methods 2021 (PMID 34949812)
Tissue: Brain
Condition: normal

Marker genes (7):
- Ptprc (protein tyrosine phosphatase receptor type C): reported as B220; experiment (PMID 30679343)
- Ly6c2 (lymphocyte antigen 6 family memberC2): experiment (PMID 31061494)
- Ly6c1 (lymphocyte antigen 6 family member C1): experiment (PMID 30679343)
- Siglech (sialic acid binding Ig-like lectin H): reported as Siglec-H; experiment (PMID 30679343)
- Ccr9 (C-C motif chemokine receptor 9): experiment (PMID 31061494)
- Il3ra (interleukin 3 receptor, alpha chain): experiment (PMID 34949812)
- Gzmb (granzyme B): experiment (PMID 34949812)
